lymphedema
Saccharomyces cerevisiae S288C, Alliance of Genome Resources disease annotations

A lymphatic system disease that is characterized by the abnormal accumulation of lymph fluid in the body's tissues, leading to swelling.

Identifier: DOID:4977
Synonyms: early onset lymphedema; lymphatic edema; lymphedemas; lymphoedema; Nonne Milroy disease; Nonne Milroy lymphedema
Parent terms: is a lymphatic system disease
Child terms with annotated genes: microcephaly with or without chorioretinopathy, lymphedema, or mental retardation (2); lymphedema-distichiasis syndrome (1)
Evidence codes: IEA electronic annotation

Associated genes (2):
- ACT1 (actin): marker via orthology, IEA based on ACTA2 (Hsa)
- FKH1 (forkhead family transcription factor FKH1): implicated via orthology, IEA based on FOXC2 (Hsa)

Further genes annotated to more specific terms (2):
- CIN8 (kinesin motor protein CIN8)
- KIP1 (Kip1p)
